# GSK2342769

Organism: Homo sapiens
Source: Probes & Drugs

Targets (5):
- PIK3CA (phosphatidylinositol-4,5-bisphosphate 3-kinase catalytic subunit alpha): biochemical pActivity 6.2
- PIK3CG (phosphatidylinositol-4,5-bisphosphate 3-kinase catalytic subunit gamma): biochemical pActivity 6.3
- PIK3C3 (phosphatidylinositol 3-kinase catalytic subunit type 3): inhibitor; biochemical pActivity 8.09
- PIK3CB (phosphatidylinositol-4,5-bisphosphate 3-kinase catalytic subunit beta): inhibitor; biochemical pActivity 7.85; cellular pActivity 7.47
- PIK3CD (phosphatidylinositol-4,5-bisphosphate 3-kinase catalytic subunit delta): inhibitor; biochemical pActivity 7.06
